GO term: interleukin-12 alpha subunit binding
Species: Bos taurus
Database: Gene Ontology annotations
Description: Binding to the alpha subunit of interleukin-12.
Identifier: GO:0042164
Synonyms: CLMFp35 binding; IL-12A binding; IL-12p35 binding; NKSFp35 binding
Parent terms: is a interleukin-12 binding
Aspect: molecular function
Evidence codes: IBA biological aspect of ancestor; IEA electronic annotation

Genes annotated directly (1):
- IL12B (interleukin 12B): enables, IBA; IEA
